Organism: Homo sapiens
Source: DSigDB
Evidence: ChEMBL activity

Targets (1):
- CYP3A4 (cytochrome P450 family 3 subfamily A member 4): Potency 10000.0 nM; AC50 10000.0 nM

Compound: Cisatracurium besylate
